microRNA set: PRMT1
Species: Homo sapiens
Database: miEAA, NPInter precursor

microRNAs (4):
- hsa-mir-148b
- hsa-mir-181c
- hsa-mir-148a
- hsa-mir-6838
